# Rnf5

Organism: Mus musculus
Source: miEAA, NPInter precursor

microRNAs (3):
mmu-mir-200b mmu-mir-29a mmu-mir-150
